Organism: Homo sapiens
Source: Harmonizome dataset Pathway Commons Protein-Protein Interactions
Set type: interacting protein
Association: protein-protein associations from low-throughput or high-throughput protein-protein interaction data
Measurement: association by data aggregation

Genes (63):
GNPNAT1, TNS3, FN1, FAM169A, NLRP1, ERVK-10, C1R, ABCA6, CSPG4, CRP, KRT1, SAFB2, SGTA, SERTAD3, PTPN5, FGA, KRT9, MOCOS, SFTPA1, C2, C1QBP, IGKC, CR1, PPP1CA, SMPDL3A,
C1QB, LRP1, HBA2, KRT16, HRG, RRP1B, PIAS2, C1QC, APOC1, C4B, BAG6, CLU, C4A, DNTT, CD93, CP, PTX3, CNMD, ROBO3, APOA1, QDPR, MACF1, PDE4B, TXNDC2, SACK1C,
DCN, TTR, SETX, SLC25A47, HIPK3, PPP1CC, C1S, UBQLN2, COL2A1, APCS, UBQLN1, APOC3, SPEF2

Gene set: C1QA
complement component 1, q subcomponent, A chain. This gene encodes a major constituent of the human complement subcomponent C1q. C1q associates with C1r and C1s in order to yield the first component of the serum complement system. Deficiency of C1q has been associated with lupus erythematosus and glomerulonephritis. C1q is composed of 18 polypeptide chains: six A-chains, six B-chains, and six C-chains. Each chain contains a collagen-like region located near the N terminus and a C-terminal globular region. The A-, B-, and C-chains are arranged in the order A-C-B on chromosome 1. This gene encodes the A-chain polypeptide of human complement subcomponent C1q. [provided by RefSeq, Jul 2008] (NCBI Entrez Gene Database, 712)
Link: http://www.ncbi.nlm.nih.gov/gene/712
